Organism: Homo sapiens
Source: Harmonizome dataset GO Biological Process Annotations 2025
Set type: biological process
Association: gene-biological process associations from curated gene annotations
Measurement: association by literature curation

Genes (16):
CD47, PLSCR1, ADIPOQ, SIRPA, RACK1, PRTN3, CD300LF, TLR2, PIP4P2, FCGR2B, DYSF, CD300A, APPL1, SYT12, HMGB1, SNX3

Gene set: negative regulation of phagocytosis
Any process that stops, prevents, or reduces the frequency, rate or extent of phagocytosis. (Gene Ontology, GO_0050765)
Link: http://amigo.geneontology.org/amigo/term/GO:0050765
